Disease: Peritoneal Neoplasms
Species: Homo sapiens
Database: DisGeNET, all sources
UMLS: C0031149
Class: Neoplastic Process

Score 0.3 or more (10):
- CALB2 (calbindin 2)
- CTNNB1 (catenin beta 1)
- MLANA (melan-A)
- MCAM (melanoma cell adhesion molecule)
- MUC1 (mucin 1, cell surface associated)
- SLC2A1 (solute carrier family 2 member 1)
- VIM (vimentin)
- WT1 (WT1 transcription factor)
- PDPN (podoplanin)
- IGF2BP3 (insulin like growth factor 2 mRNA binding protein 3)
